Organism: Mus musculus
Source: Mouse Genome Informatics, Mammalian Phenotype annotations of single-gene genotypes
Further genes annotated only to more specific terms: 1502

Genes whose perturbation gives this phenotype (3):
- Pknox1 (Pbx/knotted 1 homeobox): Pknox1<Gt(OST71835)Lex>/Pknox1<Gt(OST71835)Lex> PMID:16847320
- Shh (sonic hedgehog signaling molecule): Shh<tm3(cre)Chg>/Shh<tm3(cre)Chg> PMID:20400693
- Igf2 (insulin-like growth factor 2): Igf2<tm1Wrk>/Igf2<+> PMID:12087403

Phenotype: abnormal prenatal growth/weight/body size
limited or accelerated growth or development apparent before birth
Identifier: MP:0004196
Parent terms: is a growth/size/body region phenotype
Child terms with annotated genes: abnormal embryonic growth/weight/body size (1300); abnormal fetal growth/weight/body size (316); prenatal growth retardation (864); abnormal prenatal body size (1127)
